Gene list: Malpighian tubule development (GO:0072002)
Species: Drosophila melanogaster
Database: FlyEnrichr library GO Biological Process GeneRIF Predicted zscore
Set type: genes predicted for the term from their co-expression with genes already linked to it

Genes (88):
- Lam (Lamin)
- dve (defective proventriculus)
- ppk (pickpocket)
- AdamTS-A (ADAM metallopeptidase with thrombospondin type 1 motif A)
- CalpA (Calpain-A)
- salr (spalt-related)
- sas (stranded at second)
- LamC (Lamin C)
- Dredd (Death related ced-3/Nedd2-like caspase)
- knk (knickkopf)
- kkv (krotzkopf verkehrt)
- exd (extradenticle)
- wg (wingless)
- so (sine oculis)
- Dlish (Dachs ligand with SH3s)
- fw (furrowed)
- noc (no ocelli)
- 18w (18 wheeler)
- Wnt5 (Wnt oncogene analog 5)
- dally (division abnormally delayed)
- fng (fringe)
- uif (uninflatable)
- bowl (brother of odd with entrails limited)
- vg (vestigial)
- Tollo (tollo)
- ihog (interference hedgehog)
- gukh (GUK-holder)
- Cad96Ca (Cadherin 96Ca)
- Nrx-IV (Neurexin IV)
- Cirl (Calcium-independent receptor for alpha-latrotoxin)
- Act5C (Actin 5C)
- ci (cubitus interruptus)
- ALiX (ALG-2 interacting protein X)
- nub (nubbin)
- robo2 (roundabout 2)
- scb (scab)
- en (engrailed)
- qsm (quasimodo)
- Dad (Daughters against dpp)
- ed (echinoid)
- vari (varicose)
- esn (espinas)
- dlp (dally-like)
- esg (escargot)
- fj (four-jointed)
- hh (hedgehog)
- Ser (Serrate)
- mew (multiple edematous wings)
- ds (dachsous)
- Fas3 (Fasciclin 3)
- Ance (Angiotensin converting enzyme)
- fz2 (frizzled 2)
- sd (scalloped)
- gbb (glass bottom boat)
- Cad99C (Cadherin 99C)
- Gli (Gliotactin)
- Sema2b (Semaphorin 2b)
- Gfat1 (Glutamine:fructose-6-phosphate aminotransferase 1)
- ec (echinus)
- Nrg (Neuroglian)
- mth (methuselah)
- Ada2a (transcriptional Adaptor 2a)
- grh (grainy head)
- br (broad)
- pk (prickle)
- mys (myospheroid)
- sinu (sinuous)
- wnd (wallenda)
- tkv (thickveins)
- mthl5 (methuselah-like 5)
- trn (tartan)
- Inx3 (Innexin 3)
- shg (shotgun)
- ara (araucan)
- zip (zipper)
- Dll (Distal-less)
- Ask1 (Apoptotic signal-regulating kinase 1)
- Inx2 (Innexin 2)
- N (Notch)
- cora (coracle)
- Ret (Ret oncogene)
- salm (spalt major)
- rols (rolling pebbles)
- ft (fat)
- shf (shifted)
- sano (serrano)
- tnc (tenectin)
- heph (hephaestus)
